Category: Trafficking: ER/Golgi: trafficking protein particle complex
Species: Caenorhabditis elegans
Database: WormCat

Genes (11):
- C56C10.7 (putative trafficking protein particle complex subunit 13 homolog)
- sedl-1 (putative trafficking protein particle complex subunit 2)
- T10F2.5 (Trafficking protein particle complex subunit 2-like protein)
- trpp-1 (Trafficking protein particle complex subunit)
- trpp-10 (Trafficking protein particle complex subunit 10;Trafficking protein particle complex subunit TRAPPC10/Trs130 N-terminal domain-containing protein)
- trpp-11 (Foie-gras_1 domain-containing protein;TRAPP II complex TRAPPC10 C-terminal domain-containing protein;Trafficking protein particle complex subunit 11 domain-containing protein)
- trpp-12 (TRansport Protein Particle)
- trpp-3 (Trafficking protein particle complex subunit 3 homolog)
- trpp-5 (Trafficking protein particle complex subunit 5)
- trpp-6 (Trafficking protein particle complex subunit 6B)
- trpp-9 (Trafficking protein particle complex subunit 9)
